Organism: Homo sapiens
Source: Harmonizome dataset GO Biological Process Annotations 2025
Set type: biological process
Association: gene-biological process associations from curated gene annotations
Measurement: association by literature curation

Genes (53):
ABCA1, ABCA5, ABCA7, ABCA8, ABCG1, ABCG4, ABCG5, ABCG8, APOA1, APOA2, APOA4, APOA5, APOB, APOC1, APOC2, APOC3, APOE, APOM, ARV1, CAV1, CD163L1, CD36, CES1, CETP, CLU,
LCAT, LDLR, LDLRAP1, LIPC, LIPG, MSR1, NPC1, NPC1L1, NPC2, OSBP, OSBPL2, OSBPL5, RELCH, SCARB1, SERAC1, SOAT1, SOAT2, STARD3, STARD3NL, STARD4, STARD5, STX12, SYCP2, TSKU, TSPO2,
VAPA, VAPB, VPS4A

Gene list: cholesterol transport
The directed movement of cholesterol, cholest-5-en-3-beta-ol, into, out of or within a cell, or between cells, by means of some agent such as a transporter or pore. (Gene Ontology, GO_0030301)
Link: http://amigo.geneontology.org/amigo/term/GO:0030301
